Organism: Danio rerio
Source: Gene Ontology annotations
Aspect: biological process
Evidence codes: IBA biological aspect of ancestor; IEA electronic annotation; IMP mutant phenotype; ISS sequence or structural similarity

Genes annotated directly (7):
- apoa1a (apolipoprotein A1a): acts upstream of or within, ISS
- dhcr7 (7-dehydrocholesterol reductase): acts upstream of or within, IMP PMID:33079236; IMP PMID:38626530 | involved in, IBA; IEA
- fdft1 (farnesyl-diphosphate farnesyltransferase 1): involved in, IBA
- insig1 (insulin induced gene 1): involved in, IBA
- msmo1 (methylsterol monooxygenase 1): acts upstream of or within, IMP PMID:32430393
- mvda (mevalonate (diphospho) decarboxylase a): involved in, IEA
- si:ch1073-429i10.1 (si:ch1073-429i10.1): involved in, IBA; IEA

GO term: cholesterol biosynthetic process
The chemical reactions and pathways resulting in the formation of cholesterol, cholest-5-en-3 beta-ol, the principal sterol of vertebrates and the precursor of many steroids, including bile acids and steroid hormones.
Identifier: GO:0006695
Synonyms: cholesterol anabolism; cholesterol biosynthesis; cholesterol formation; cholesterol synthesis
Parent terms: is a cholesterol metabolic process; is a sterol biosynthetic process; is a secondary alcohol biosynthetic process
